Organism: Dictyostelium discoideum
Source: Gene Ontology annotations
Aspect: cellular component
Evidence codes: EXP inferred from experiment; IBA biological aspect of ancestor; IC inferred by curator; IEA electronic annotation; ISS sequence or structural similarity

Genes annotated directly (11):
- ccs (copper chaperone for superoxide dismutase): located in, ISS
- oxaA (hypothetical protein): is active in, IBA | located in, ISS
- mcfP (Graves disease carrier family protein): is active in, IBA | located in, IEA; ISS
- coxA (cytochrome c oxidase assembly protein): is active in, IBA | located in, ISS
- oxaB (hypothetical protein): is active in, IBA | located in, ISS
- mppB (mitochondrial processing peptidase beta subunit): located in, EXP PMID:18603769; IEA
- DDB_G0268478 (UPF0041 family protein): located in, IEA; ISS
- ancA (ADP/ATP translocase): is active in, IBA | located in, IEA; ISS; ISS PMID:10092866
- DDB_G0267508 (UPF0041 family protein): is active in, IBA | located in, IEA; ISS
- coq4 (coenzyme Q biosynthesis protein): located in, IC; IEA
- DDB_G0286429 (hypothetical protein): located in, EXP PMID:24889638; IEA

Genes annotated directly: is active in, IBA (23):
- coq9 (ubiquinone biosynthesis protein)
- abcB4 (ABC transporter B family protein)
- DDB_G0273597 (hypothetical protein)
- DDB_G0287551 (hypothetical protein)
- sfxn (tricarboxylate carrier family protein)
- DDB_G0275813 (hypothetical protein)
- abcB5 (ABC transporter B family protein)
- DDB_G0286673 (hypothetical protein)
- DDB_G0267552 (hypothetical protein)
- mcfK (mitochondrial substrate carrier family protein)
- DDB_G0289895 (hypothetical protein)
- hemG (protoporphyrinogen oxidase)
- hspA (chaperonin 60)
- DDB_G0292430 (hypothetical protein)
- DDB_G0273147 (hypothetical protein)
- DDB_G0293388 (ATP-dependent metalloprotease)
- trap1 (heat shock protein Hsp90 family protein)
- DDB_G0292722 (hypothetical protein)
- DDB_G0275377 (hypothetical protein)
- DDB_G0267492 (hypothetical protein)
- DDB_G0289335 (hypothetical protein)
- DDB_G0289897 (hypothetical protein)
- DDB_G0290495 (hypothetical protein)

Genes annotated directly: located in, ISS; IEA (25):
- uqcrb (cytochrome bd ubiquinol oxidase, 14 kDa subunit)
- atp5b (ATP synthase beta chain, mitochondrial)
- DDB_G0283669 (ubiquinol-cytochrome-c reductase subunit)
- sdhC (complex II, cytochrome b560 subunit)
- sdhA (complex II, flavoprotein subunit)
- sdhB (complex II, iron-sulfur protein subunit)
- DDB_G0284693 (hypothetical protein)
- DDB_G0280595 (hypothetical protein)
- coq3 (3,4-dihydroxy-5-hexaprenylbenzoate methyltransferase)
- uqcrq (cytochrome b-c1 complex subunit 8)
- DDB_G0277049 (mitochondrial matrix Mmp37 family protein)
- dnajc19
- cyc1 (cytochrome c1)
- DDB_G0284799 (CHCH domain-containing protein)
- cxfA (cytochrome c oxidase subunit VI)
- mcfH (mitochondrial substrate carrier family protein)
- cox3
- fdxr (NADPH:ferredoxin oxidoreductase)
- cytB
- mcfT (mitochondrial 2-oxodicarboxylate carrier protein)
- DDB_G0270196 (NIF domain-containing protein)
- phbB (hypothetical protein)
- uqcrh (ubiquinol-cytochrome-c reductase hinge protein)
- cox1/2
- cchl (cytochrome c heme-lyase)

Genes annotated directly: located in, IEA (69):
atp1, atp5D, atp5O, atp6, coq10-1, coq10-2, coq5, coq6, cxdA, cxgE, cxgS, DDB_G0269046, DDB_G0270412, DDB_G0272476, DDB_G0274311, DDB_G0276843, DDB_G0278471, DDB_G0279939, DDB_G0280129, DDB_G0281033, DDB_G0283049, DDB_G0283865, DDB_G0285021, DDB_G0287825, DDB_G0288971,
DDB_G0289203, DDB_G0290197, DDB_G0290311, DDB_G0291852, guf1, hemH, mcfA, mcfB, mcfC, mcfD, mcfE, mcfF, mcfG, mcfI, mcfJ, mcfL, mcfM, mcfS, mcfU, mcfV, mcfW, mcfY, mcfZ, nad1, nad2,
nad5, nad9, ndufa12, ndufa5, ndufa6, ndufs4, ndufv1, ndufv2, phbA, rimA, sdhD, surf1-1, surf1-2, taz, timm10, timm16, timm17, timm9, ucr

Genes annotated directly: is active in, IBA | located in, ISS; IEA (9):
bcs1lB, mcfO, ucpC, cox11, mcfR, atp5C1, nad7, bcs1lA, cxeA

Genes annotated directly: is active in, IBA | located in, IEA (15):
atp5e, coq2, coq7, DDB_G0286765, DDB_G0287621, DDB_G0289465, DDB_G0293480, DDB_G0293828, DDB_G0295753, etfdh, mcfN, mcfX, nad11, ucpA, ucpB

Further genes annotated to more specific terms (6):
DDB_G0284249 DDB_G0286541 DDB_G0291892 grpE rcaA romo1

GO term: mitochondrial inner membrane
The inner, i.e. lumen-facing, lipid bilayer of the mitochondrial envelope. It is highly folded to form cristae.
Identifier: GO:0005743
Synonyms: inner mitochondrial membrane; inner mitochondrion membrane; mitochondrion inner membrane
Parent terms: is a organelle inner membrane; is a mitochondrial membrane
Child terms with annotated genes: extrinsic component of mitochondrial inner membrane (5); inner mitochondrial membrane protein complex (18); matrix side of mitochondrial inner membrane (1)
